# PMC6308911-mmc1.xlsx-ENCODE IR IGH NGH-Unnamed 7 INSR

Organism: Homo sapiens
Source: Enrichr library Rummagene kinases
Set type: gene sets mined from supplementary tables of open-access papers
Resource: https://rummagene.com/

Genes (67):
- ACTG2 (actin gamma 2, smooth muscle)
- AKR1B1 (aldo-keto reductase family 1 member B)
- BMI1 (BMI1 proto-oncogene, polycomb ring finger)
- CD151 (CD151 molecule (Raph blood group))
- CD1D (CD1d molecule)
- CD40 (CD40 molecule)
- CDKN1A (cyclin dependent kinase inhibitor 1A)
- CERS4 (ceramide synthase 4)
- COL12A1 (collagen type XII alpha 1 chain)
- COMMD3-BMI1 (COMMD3-BMI1 readthrough)
- DUSP2 (dual specificity phosphatase 2)
- EFS (embryonal Fyn-associated substrate)
- EGFL6 (EGF like domain multiple 6)
- EPHX2 (epoxide hydrolase 2)
- ETS2 (ETS proto-oncogene 2, transcription factor)
- FOXC2 (forkhead box C2)
- FZD3 (frizzled class receptor 3)
- GABRA5 (gamma-aminobutyric acid type A receptor subunit alpha5)
- GDI1 (GDP dissociation inhibitor 1)
- GLYCTK (glycerate kinase)
- GRB14 (growth factor receptor bound protein 14)
- GSN (gelsolin)
- HAPLN1 (hyaluronan and proteoglycan link protein 1)
- HNRNPA3 (heterogeneous nuclear ribonucleoprotein A3)
- HSPB6 (heat shock protein family B (small) member 6)
- HTRA4 (HtrA serine peptidase 4)
- IGSF8 (immunoglobulin superfamily member 8)
- ISM1 (isthmin 1)
- ITGA3 (integrin subunit alpha 3)
- KCNAB1 (potassium voltage-gated channel subfamily A regulatory beta subunit 1)
- KLHL31 (kelch like family member 31)
- LEP (leptin)
- LGI4 (leucine rich repeat LGI family member 4)
- MAF (MAF bZIP transcription factor)
- MOXD1 (monooxygenase DBH like 1)
- MTUS1 (microtubule associated scaffold protein 1)
- MX1 (MX dynamin like GTPase 1)
- MX2 (MX dynamin like GTPase 2)
- NTN4 (netrin 4)
- OLFM2 (olfactomedin 2)
- OLFML1 (olfactomedin like 1)
- PCDH9 (protocadherin 9)
- PCMTD2 (protein-L-isoaspartate (D-aspartate) O-methyltransferase domain containing 2)
- PLXDC2 (plexin domain containing 2)
- POPDC3 (popeye domain cAMP effector 3)
- POSTN (periostin)
- PSPH (phosphoserine phosphatase)
- PYGB (glycogen phosphorylase B)
- RASL11A (RAS like family 11 member A)
- RGCC (regulator of cell cycle)
- RGS19 (regulator of G protein signaling 19)
- RNPEP (arginyl aminopeptidase)
- RPA2 (replication protein A2)
- SEMA3D (semaphorin 3D)
- SERPINB9 (serpin family B member 9)
- SLC16A12 (solute carrier family 16 member 12)
- SLC24A3 (solute carrier family 24 member 3)
- SLC35A3 (solute carrier family 35 member A3)
- ST6GALNAC2 (ST6 N-acetylgalactosaminide alpha-2,6-sialyltransferase 2)
- TCF21 (transcription factor 21)
- TERF1 (telomeric repeat binding factor 1)
- TRIL (TLR4 interactor with leucine rich repeats)
- TRIM63 (tripartite motif containing 63)
- TRIOBP (TRIO and F-actin binding protein)
- WDR41 (WD repeat domain 41)
- ZDHHC20 (zDHHC palmitoyltransferase 20)
- ZRANB2 (zinc finger RANBP2-type containing 2)

Study: PMC6308911
